Organism: Homo sapiens
Source: DisGeNET, all sources
Class: Acquired Abnormality

Score below 0.1, mostly text-mined (9):
SERPINE1, IFNG, IL6R, MT-CO2, PLG, PTGS2, CCS, C20orf181, MTCO2P12

Disease: Postoperative adhesion
UMLS: C0001510
